Organism: Homo sapiens
Source: Enrichr library CCLE Proteomics 2020
Set type: proteins with high abundance in a cell line or tissue by mass spectrometry
Resource: https://portals.broadinstitute.org/ccle

Genes (729):
CWC22, MRPS5, RPS13, COPB2, MINK1, MRPL16, CAPN2, MDN1, FNDC3B, CCDC71L, LEPROT, FMNL2, AMD1, CMTM6, TPCN1, RUSF1, RNF121, THBS4, UTP25, CCN1, CDH13, SEC24D, TOR4A, SF3B1, SPATS2L,
MOCOS, RPF2, ODAD2, DEPTOR, RPL13A, MRPS9, GOLGA7, MRPL21, NFIB, TUSC3, MICAL2, STXBP3, XRN2, SLC1A6, PIGA, H1-3, POLR1E, SMG1, MTCH2, COPB1, SLC25A12, ARL4C, AFP, TM9SF1, LRIG1,
RPL15, TAF2, RRAS2, CDH4, PIEZO1, MXRA5, SEMA7A, RFX1, ALG8, TGM2, SUV39H2, RPL5, PAX6, GPX8, EHD4, ATP9B, FOXC1, PAEP, EIF3D, MRPL3, ZFPL1, KCTD3, LAS1L, RPL19, NUP188,
TM9SF4, DNAJC5, C2CD2, FLII, PWP2, NHS, STT3A, CERS6, EPHA6, RPL24, EEF1AKMT1, F13A1, DKK3, TBC1D20, BASP1, NFXL1, SPTBN4, RPL32, CSTF3, REEP4, TDP1, ITGAV, RAB13, TFPI2, ZNF667,
CTDNEP1, SCAI, PRKDC, MED23, ARL5A, DDX18, PRKCG, TMTC4, NOL9, RPL26, ANGPTL2, OSTC, TMEM120A, ACSL4, MAP4K5, RPL35A, CDHR5, COPA, ABCB11, TMEM165, TEAD2, ITGB5, MRPS2, HSPG2, DENND4B,
SIRPA, CXCL1, JAK2, IQGAP1, SPTLC1, AK5, PTDSS1, TRPC4AP, POT1, ACVR1, ST3GAL1, GLIPR1, DNASE1L1, NAT14, FBLL1, SLC30A7, CD274, PCDHB11, SYNE1, QSOX1, CPEB3, ITPKA, ALG1, ITPR3, LANCL2,
FOCAD, FCF1, APMAP, ARF6, NARS2, RINT1, CDSN, UBTD1, SELENOS, ANKRD36, PEAK1, FOSB, QPCTL, EMC4, FAP, MRPS24, SNRPD3, LRRC8C, SLC25A32, LRWD1, NTM, RPN2, TMEM161B, MGAT1, MRPL35,
SLC71A1, DALRD3, ITGA11, MAB21L1, NSDHL, THBD, PEDS1, RPL36, ATP11C, TENM4, FERMT2, SSR4, COLGALT2, TMEM68, ARAP3, UGGT1, RAB2B, TLN1, RAB14, OPA3, MAU2, KCNMA1, SLC35A2, PXDC1, INSIG2,
SND1, ILK, NBAS, SLC30A5, MAP4K4, STAG1, PIGK, RPS9, UGGT2, PARP2, MMP1, CHD5, SERPINE1, RPL8, PSD3, MTMR1, ACOT9, USP31, WWP1, MUL1, LENG8, SRC, RPL23A, RECQL, TSPYL2,
SIPA1L3, RAB34, LMAN1, RPL9, WDFY1, OGFRL1, POU2F2, GNA12, SLC25A11, MRPS27, RAB8B, DYM, ECSIT, ITGA2, SLC30A9, DEK, WHR1, NT5DC2, PYGM, RB1CC1, TAOK1, RPS15A, RPN1, ACOT8, PTPN1,
RPL10A, CAPN5, NDC1, LOX, SEC61B, RPS26, GNAI2, TAGLN3, ZNF264, TMEM184B, NMNAT1, SLC9A8, CYBC1, TMX4, RPL10, NTNG1, MAK16, FBXL2, TRAF3, PCDHGB7, MCM8, SEC24A, PLEKHM2, DNAJC1, ARHGAP22,
AP2A1, TEAD1, NEGR1, TRIM56, NDUFAF6, AFAP1, REV3L, CXCL5, KDELR3, FUNDC1, ITIH3, PTGS2, WDR36, SPOCK1, CPLANE1, SURF4, PTX3, EOGT, TMEM65, ELFN1, LMF2, EMC1, HM13, RSPRY1, DDR2,
RPS2, PDP1, CYB561A3, LMAN2L, SORCS2, SBSN, RPL35, LTBP1, PARVA, PANK2, HPSE, HK1, FLNC, ELFN2, YIPF5, DAPK1, SLFN5, PDE8A, MBOAT7, SACS, KLHL36, TSHZ3, RPL27, BCAP29, CXCL6,
DPAGT1, PTPN14, KYAT1, MIB2, MRPS33, PDLIM7, SEC23A, NPR1, COL12A1, EMC3, RPL4, SLC35A1, ZC3H7B, LRP1, TTC3, PIGT, PNPLA6, RPL28, SMC6, RARS2, CCNY, TMEM87B, FBLN2, COL8A1, ZMYND11,
EPHB2, STT3B, CD40, SLC1A1, ANO10, ICMT, ATP13A1, TRMT61A, ZDHHC8, RPL22, RPL6, SIX2, INTS10, MBTPS2, IFT80, ACTN1, PARVB, GALNT12, LRIG3, BNIP1, TGFBR1, BICD2, TBC1D2B, PDE2A, CD109,
ITGB3, SLC27A4, NRM, KAT2A, DHX29, LIF, MRPL2, ITGA8, CAMKK1, MYH11, PDLIM4, MGAT2, SACM1L, RAB2A, FRMD6, TIMM21, TBL3, OGG1, PRKX, LTBP4, RASA2, TMEM231, TATDN2, LXN, TSLIG3A,
ABTB1, CD151, ZNF768, LAMC2, SHKBP1, AEBP1, KANK2, SCFD2, GPR180, CYB5R3, RFT1, FARS2, SKIC2, MFN2, PTCD3, FBN1, TMEM120B, ERGIC2, SLC38A9, POP1, ATL3, DPY19L3, UTP14C, DST, TLCD3A,
ARHGEF10, FASTKD5, SNX19, ZSCAN31, ZNF654, AP2M1, ZNF35, VCF1, RPP38, DSE, CCDC61, EIF2S1, CDH6, RIN2, PI4KA, UBR1, KIAA1549L, SLC1A5, RPS24, ATP8B1, EXOSC10, AP2S1, NIPAL1, RAB23, RPL27A,
TMEM167A, NAPA, TYK2, MYO1B, APOL6, LGALS1, TYRO3, CXCL8, GRAMD1A, MRPL22, PUM3, CDC42BPA, PLEC, OSBPL8, CHPF2, BAZ2B, TRIM23, TRPM4, SPRTN, SEC22A, BET1, LNP, DOLK, GOSR2, POP4,
ACTN4, CYFIP1, LDAF1, CHSY1, SKIC3, MMP3, USE1, RPL13, UGCG, PLEKHG4, SLC7A2, SLC25A17, MAN2B2, TLN2, CDS2, CSE1L, BPNT2, DHRS3, PGM3, GPHRB, IGF2BP2, EFR3A, TMEM208, RCN3, CENPB,
SEC62, RPL30, MYBBP1A, STX4, ARHGAP29, PPP2R5B, GZF1, MT-ND5, BNC1, SEC11A, RAD50, SERPINB7, DYNLT3, RRAS, MRPS15, RMND5B, TMEM214, INHBA, TMEM160, BBS2, NID2, CDYL, TMEM168, CREB3L2, TMX3,
MICU1, ATP5MF-PTCD1, RPL26L1, TTI1, KIF1C, TPBG, EXOC6B, IL1A, RPL18A, ATP2C1, CAV2, MAN2A1, RER1, RADX, FAM167A, SMPD4, GOLT1B, ATP13A2, TSPO, H3C15, CSNK2A1, ASPM, ZNF709, TBL2, SLC35E1,
SSR3, LIMS1, USP35, WIPI1, ARFRP1, GNA11, TOP1, OSBPL11, NRP2, ZNF594, DGKE, LRCH2, CORO2B, DDOST, IP6K2, RPL18, SLC7A6, PLGRKT, ORC4, RSL1D1, NUP155, SMARCA2, EMC2, DOCK6, RSU1,
THSD4, CHD2, ABHD14A, ITGA3, ATP6V0D2, MED14, CCPG1, MYH9, GPAM, PTPRA, INTS7, TMEM43, PDIA5, AP2A2, TRIQK, TNFRSF12A, MED24, SMC5, CLPTM1, ATG16L1, NCEH1, TSPOAP1, RIC1, RABAC1, TMEM268,
GNAQ, SYDE1, AFAP1L1, SEC61A1, LMBR1, NAA35, RHOT1, INPP5K, KBTBD2, ECE1, CLMN, SLC39A7, OSMR, STK35, LRRC59, DPM1, STX5, CCDC93, RAB3B, MYO1D, TMEM230, KDSR, PDLIM3, TTI2, MTSS1,
MYO1C, RGS19, ARMCX1, PPP3CB, CLGN, TAGLN, MT-ND4, QSOX2, ITIH2, DAPK3, CDCP1, POTEI, RPL21, AP2B1, CYBA, LRRC8A, PALM2AKAP2, TTC7B, SRPRA, CCDC18, MYADM, PLOD2, ORC3, NCKAP1, RND3,
RPF1, NUP205, VPS35L, SLC16A3, SEC22B, ZBTB20, RAB8A, AGO3, FUT8, SPCS2, HP1BP3, PAX1, LPXN, DNAJC10, RRBP1, LRRC15, H6PD, SCFD1, WLS, USO1, TM9SF2, HDLBP, FN1, STX18, RAB4B,
ARL5B, STAG2, PVR, PIGU, KIF26B, IL1B, FBLN1, ARF4, EMC7, RAB3C, SLC25A21, CDH2, NUP85, SETD3, ZW10, EEF1G, RPS6, LRP2, CUL4B, MTCH1, ALG9, MPG, ALG2, CDC42BPB, SLC33A1,
OSBPL6, ACO1, PLEK2, DOCK7, TTC13, HMGA1, NCAM1, SDC3, TINAGL1, CASK, CEP72, PREB, TMEM14C, TMEM33, RPL7, SLC38A12, RPL3, GLT8D1, AREL1, RNF24, SUN2, ITGA1, TECR, ZKSCAN8, SLC16A6,
COPG1, GNAI3, FBLIM1, ITCH

Gene list: 8305C THYROID TenPx30
